Organism: Homo sapiens
Source: Enrichr library DGIdb Drug Targets 2024
Set type: protein targets of a drug or compound
Resource: https://dgidb.org/

Genes (34):
- ABL1 (ABL proto-oncogene 1, non-receptor tyrosine kinase)
- AURKA (aurora kinase A)
- CAMKK2 (calcium/calmodulin dependent protein kinase kinase 2)
- CLK2 (CDC like kinase 2)
- CLK4 (CDC like kinase 4)
- CSF1R (colony stimulating factor 1 receptor)
- DAPK3 (death associated protein kinase 3)
- FGFR1 (fibroblast growth factor receptor 1)
- FLT1 (fms related receptor tyrosine kinase 1)
- FLT3 (fms related receptor tyrosine kinase 3)
- FYN (FYN proto-oncogene, Src family tyrosine kinase)
- HCK (HCK proto-oncogene, Src family tyrosine kinase)
- JAK2 (Janus kinase 2)
- KDR (kinase insert domain receptor)
- KIT (KIT proto-oncogene, receptor tyrosine kinase)
- LCK (LCK proto-oncogene, Src family tyrosine kinase)
- LRRK2 (leucine rich repeat kinase 2)
- LTK (leukocyte receptor tyrosine kinase)
- MAP4K2 (mitogen-activated protein kinase kinase kinase kinase 2)
- MAP4K4 (mitogen-activated protein kinase kinase kinase kinase 4)
- MAPK10 (mitogen-activated protein kinase 10)
- MAPK14 (mitogen-activated protein kinase 14)
- MELK (maternal embryonic leucine zipper kinase)
- NTRK1 (neurotrophic receptor tyrosine kinase 1)
- NTRK2 (neurotrophic receptor tyrosine kinase 2)
- NTRK3 (neurotrophic receptor tyrosine kinase 3)
- PDGFRA (platelet derived growth factor receptor alpha)
- PDGFRB (platelet derived growth factor receptor beta)
- PRKACA (protein kinase cAMP-activated catalytic subunit alpha)
- RET (ret proto-oncogene)
- ROCK2 (Rho associated coiled-coil containing protein kinase 2)
- ROS1 (ROS proto-oncogene 1, receptor tyrosine kinase)
- TAOK1 (TAO kinase 1)
- TYRO3 (TYRO3 protein tyrosine kinase)

Gene set: AST 487
